Phenotype: mitotic domain 6
Species: Drosophila melanogaster
Database: FlyBase phenotype annotations (phenotypic class, or the anatomical structure affected)
Description: Bilaterally paired mitotic domain predominantly lying on the dorsolateral surface of the embryo, just posterior to the cephalic fold. The domain's anterior margin lies inside the cephalic fold, on its posterior face.
Identifier: FBbt:00000065
Synonyms: mitotic domain delta14-6
Parent terms: is a mitotic domain; part of stage 8 embryo

Genes whose perturbation gives this phenotype (1):
- tsg (twisted gastrulation): tsg<2> PMID:9232597
